Organism: Caenorhabditis elegans
Source: WormEnrichr library Coexpression Predicted GO Molecular Function 2018
Set type: genes predicted for the term from their co-expression with genes already linked to it

Genes (65):
act-2, ani-1, ari-1.2, ari-1.4, bath-41, brc-1, bub-3, cdk-1, cdl-1, ced-9, chk-1, cks-1, crn-1, cyb-1, cyk-4, daf-18, drsh-1, dscc-1, dut-1, ergo-1, evl-18, F56F11.4, gld-3, htz-1, icp-1,
lin-35, lin-53, lin-54, mcm-10, mei-1, mes-4, mig-5, npp-19, pcn-1, pig-1, pigv-1, plk-1, pmlr-1, pola-1, pold-2, pri-1, prp-19, rad-51, rae-1, ran-1, rfc-1, rfc-3, rnh-2, rpa-2, rpb-3,
rsp-6, saps-1, scc-1, sup-17, sur-6, sut-6, swsn-2.2, T07F10.3, tba-1, tsp-12, ubc-9, unc-59, xpo-2, zen-4, zipt-2.4

Set: DNA replication origin binding (GO:0003688)
